Adrenal calcification
Homo sapiens, Human Phenotype Ontology gene annotations

Calcification within the adrenal glands.

Identifier: HP:0010512
Parent terms: is a Ectopic calcification; is a Abnormal adrenal morphology

Genes with this phenotype in their diseases (6):
- PIK3CA (phosphatidylinositol-4,5-bisphosphate 3-kinase catalytic subunit alpha): Familial cerebral cavernous malformation (ORPHA:221061, very rare)
- LIPA (lipase A, lysosomal acid type): lysosomal acid lipase deficiency (OMIM:278000, 2/6); Wolman disease (ORPHA:75233, very frequent); Cholesteryl ester storage disease (ORPHA:75234, occasional); 1 more
- CCM2 (CCM2 scaffold protein): Familial cerebral cavernous malformation (ORPHA:221061, very rare)
- KRIT1 (KRIT1 ankyrin repeat containing): Familial cerebral cavernous malformation (ORPHA:221061, very rare)
- PDCD10 (programmed cell death 10): Familial cerebral cavernous malformation (ORPHA:221061, very rare)
- CYP11A1 (cytochrome P450 family 11 subfamily A member 1): Inherited isolated adrenal insufficiency due to partial CYP11A1 deficiency (ORPHA:289548, occasional)
